# PD230617

Organism: Homo sapiens
Source: Probes & Drugs

Targets (5):
- AMPC: biochemical pActivity 5.3
- HTT (huntingtin): biochemical pActivity 5.05
- LMNA (lamin A/C): biochemical pActivity 4.95
- PKM (pyruvate kinase M1/2): biochemical pActivity 7.4
- RORC (RAR related orphan receptor C): biochemical pActivity 4.65
